Organism: Homo sapiens
Source: DisGeNET, curated associations
Class: Disease or Syndrome

Associated genes (11):
- ACTA2 (actin alpha 2, smooth muscle): score 0.30; CTD; 1 papers
- CASP3 (caspase 3): score 0.30; CTD; 1 papers
- HGF (hepatocyte growth factor): score 0.30; CTD; 1 papers
- KRT7 (keratin 7): score 0.30; CTD; 1 papers
- KRT19 (keratin 19): score 0.30; CTD; 1 papers
- SMAD2 (SMAD family member 2): score 0.30; CTD; 1 papers
- MET (MET proto-oncogene, receptor tyrosine kinase): score 0.30; CTD; 1 papers
- MKI67 (marker of proliferation Ki-67): score 0.30; CTD; 1 papers
- STAT3 (signal transducer and activator of transcription 3): score 0.30; CTD; 1 papers
- TGFB1 (transforming growth factor beta 1): score 0.30; CTD; 1 papers
- COMMD1 (copper metabolism domain containing 1): score 0.30; CTD; 1 papers

Disease: Copper-Overload Cirrhosis
UMLS: C1876165
